GO term: positive regulation of protein kinase activity
Species: Homo sapiens
Database: Gene Ontology annotations
Description: Any process that activates or increases the frequency, rate or extent of protein kinase activity.
Identifier: GO:0045860
Synonyms: up regulation of protein kinase activity; up-regulation of protein kinase activity; upregulation of protein kinase activity
Parent terms: is a positive regulation of protein phosphorylation; is a positive regulation of kinase activity; is a regulation of protein kinase activity
Child terms with annotated genes: activation of protein kinase activity (48); positive regulation of protein tyrosine kinase activity (8); positive regulation of protein serine/threonine kinase activity (44); positive regulation of cyclin-dependent protein kinase activity (3)
Aspect: biological process
Evidence codes: IDA direct assay; IEP expression pattern; IMP mutant phenotype; ISS sequence or structural similarity; NAS non-traceable author statement

Genes annotated directly (25):
- CDKN1A (cyclin dependent kinase inhibitor 1A): acts upstream of or within, IDA PMID:22869755
- ALS2 (alsin Rho guanine nucleotide exchange factor ALS2): involved in, IDA PMID:16049005
- MRNIP (MRN complex interacting protein): involved in, IMP PMID:27568553
- DDR2 (discoidin domain receptor tyrosine kinase 2): involved in, IMP PMID:20564243
- PTPRC (protein tyrosine phosphatase receptor type C): involved in, NAS PMID:15275963
- PTK2B (protein tyrosine kinase 2 beta): involved in, IMP PMID:7544443
- EREG (epiregulin): involved in, IDA PMID:14581411
- MAP2K3 (mitogen-activated protein kinase kinase 3): involved in, IDA PMID:11980910
- PIK3CA (phosphatidylinositol-4,5-bisphosphate 3-kinase catalytic subunit alpha): acts upstream of or within, IMP (has input AKT1) PMID:31915252
- MMD2 (monocyte to macrophage differentiation associated 2): involved in, IDA PMID:21968647
- CACUL1 (CDK2 associated cullin domain 1): involved in, IMP PMID:19829063
- SNX9 (sorting nexin 9): involved in, IDA PMID:18388313
- MMD (monocyte to macrophage differentiation associated): involved in, IDA PMID:21968647
- LAT (linker for activation of T cells): involved in, IEP PMID:14624253
- GAS6 (growth arrest specific 6): involved in, IDA (has input AXL) PMID:7854420
- RAP1A (RAP1A, member of RAS oncogene family): involved in, ISS
- JTB (jumping translocation breakpoint): involved in, IMP PMID:21225229
- TAB2 (TGF-beta activated kinase 1 (MAP3K7) binding protein 2): involved in, IDA PMID:11460167
- TRAF4 (TNF receptor associated factor 4): involved in, IDA PMID:16157600
- ADCYAP1 (adenylate cyclase activating polypeptide 1): involved in, IDA PMID:23800469
- AGAP2 (ArfGAP with GTPase domain, ankyrin repeat and PH domain 2): acts upstream of or within, IDA PMID:14761976
- RAPGEF2 (Rap guanine nucleotide exchange factor 2): involved in, IDA PMID:11359771; IDA PMID:23800469
- RASSF2 (Ras association domain family member 2): acts upstream of or within, IDA PMID:19962960
- LCP2 (lymphocyte cytosolic protein 2): involved in, IEP PMID:14624253
- MTOR (mechanistic target of rapamycin kinase): acts upstream of or within, IMP PMID:31915252

Further genes annotated to more specific terms (95):
- ABI1 (abl interactor 1)
- ADCY8 (adenylate cyclase 8)
- ANGPT1 (angiopoietin 1)
- CALCA (calcitonin related polypeptide alpha)
- CARD10 (caspase recruitment domain family member 10)
- CARD14 (caspase recruitment domain family member 14)
- CASS4 (Cas scaffold protein family member 4)
- CCDC88A (coiled-coil and HOOK domain protein 88A)
- CCNY (cyclin Y)
- CHRNA7 (cholinergic receptor nicotinic alpha 7 subunit)
- CIB1 (calcium and integrin binding 1)
- COPS8 (COP9 signalosome subunit 8)
- CRIPTO (cripto, EGF-CFC family member)
- CSF1R (colony stimulating factor 1 receptor)
- DIPK2A (divergent protein kinase domain 2A)
- DOK7 (docking protein 7)
- DYNAP (dynactin associated protein)
- ECT2 (epithelial cell transforming 2)
- ELANE (elastase, neutrophil expressed)
- ERBB2 (erb-b2 receptor tyrosine kinase 2)
- ETAA1 (ETAA1 activator of ATR kinase)
- EZH2 (enhancer of zeste 2 polycomb repressive complex 2 subunit)
- FGF1 (fibroblast growth factor 1)
- FGF18 (fibroblast growth factor 18)
- FGF2 (fibroblast growth factor 2)
- FGFR1 (fibroblast growth factor receptor 1)
- FLT1 (fms related receptor tyrosine kinase 1)
- FLT3 (fms related receptor tyrosine kinase 3)
- HMGA2 (high mobility group AT-hook 2)
- IGF1 (insulin like growth factor 1)
- IP6K2 (inositol hexakisphosphate kinase 2)
- IRGM (immunity related GTPase M)
- ITGB1BP1 (integrin subunit beta 1 binding protein 1)
- JAK2 (Janus kinase 2)
- KIF14 (kinesin family member 14)
- LEP (leptin)
- LILRA5 (leukocyte immunoglobulin like receptor A5)
- LTA (lymphotoxin alpha)
- LTB (lymphotoxin beta)
- LTBR (lymphotoxin beta receptor)
- MAP2K1 (mitogen-activated protein kinase kinase 1)
- MAP2K2 (mitogen-activated protein kinase kinase 2)
- MAP3K4 (mitogen-activated protein kinase kinase kinase 4)
- MAP3K7 (mitogen-activated protein kinase kinase kinase 7)
- MST1R (macrophage stimulating 1 receptor)
- MT-RNR1 (mitochondrially encoded 12S RNA)
- MT3 (metallothionein 3)
- NEDD9 (neural precursor cell expressed, developmentally down-regulated 9)
- NEK10 (NIMA related kinase 10)
- NRG1 (neuregulin 1)
- PDCD10 (programmed cell death 10)
- PDGFB (platelet derived growth factor subunit B)
- PDGFRB (platelet derived growth factor receptor beta)
- PIBF1 (progesterone immunomodulatory binding factor 1)
- PIK3CG (phosphatidylinositol-4,5-bisphosphate 3-kinase catalytic subunit gamma)
- PIK3R5 (phosphoinositide-3-kinase regulatory subunit 5)
- PIK3R6 (phosphoinositide-3-kinase regulatory subunit 6)
- PILRB (paired immunoglobin like type 2 receptor beta)
- PPIA (peptidylprolyl isomerase A)
- PRKAR1A (protein kinase cAMP-dependent type I regulatory subunit alpha)
- PRKAR1B (protein kinase cAMP-dependent type I regulatory subunit beta)
- PRKAR2A (protein kinase cAMP-dependent type II regulatory subunit alpha)
- PRKAR2B (protein kinase cAMP-dependent type II regulatory subunit beta)
- PRLR (prolactin receptor)
- PSMD10 (proteasome 26S subunit, non-ATPase 10)
- RASGRP1 (RAS guanyl releasing protein 1)
- RHOA (ras homolog family member A)
- RIPK1 (receptor interacting serine/threonine kinase 1)
- RIPK3 (receptor interacting serine/threonine kinase 3)
- S100A12 (S100 calcium binding protein A12)
- SASH1 (SAM and SH3 domain containing 1)
- SESN2 (sestrin 2)
- SIRT1 (sirtuin 1)
- SRCIN1 (SRC kinase signaling inhibitor 1)
- STK11 (serine/threonine kinase 11)
- STOX1 (storkhead box 1)
- STRADA (STE20 related adaptor alpha)
- STRADB (STE20 related adaptor beta)
- SYAP1 (synapse associated protein 1)
- TAOK3 (TAO kinase 3)
- TENM1 (teneurin transmembrane protein 1)
- TLR3 (toll like receptor 3)
- TLR6 (toll like receptor 6)
- TNFRSF10A (TNF receptor superfamily member 10a)
- TNFRSF10B (TNF receptor superfamily member 10b)
- TNFRSF1A (TNF receptor superfamily member 1A)
- TNFRSF1B (TNF receptor superfamily member 1B)
- TNFSF15 (TNF superfamily member 15)
- TOM1L1 (target of myb1 like 1 membrane trafficking protein)
- TPD52L1 (TPD52 like 1)
- TPX2 (TPX2 microtubule nucleation factor)
- TRAF2 (TNF receptor associated factor 2)
- UNC119 (unc-119 lipid binding chaperone)
- WNT5A (Wnt family member 5A)
- ZFP91 (ZFP91 zinc finger protein, atypical E3 ubiquitin ligase)
